Organism: Homo sapiens
Source: Harmonizome dataset CTD Gene-Disease Associations
Set type: disease
Association: gene-disease associations by manual literature curation
Measurement: association by literature curation

Genes (9):
CYBB, SYT7, HTR1D, FGF2, OPRD1, SELL, IL2, GAL, TACR1

Set: Temporomandibular Joint Disorders
Link: http://ctdbase.org/detail.go?type=disease&acc=MESH:D013705
